# regulation of glycoprotein biosynthetic process

Organism: Sus scrofa
Source: Gene Ontology annotations
Aspect: biological process
Evidence codes: IBA biological aspect of ancestor; IEA electronic annotation

Any process that modulates the rate, frequency, or extent of the chemical reactions and pathways resulting in the formation of a glycoprotein, a protein that contains covalently bound glycose (i.e. monosaccharide) residues; the glycose occurs most commonly as oligosaccharide or fairly small polysaccharide but occasionally as monosaccharide.

Genes annotated directly (3):
- CCDC134 (coiled-coil domain containing 134): involved in, IBA; IEA
- ACER2 (alkaline ceramidase 2): involved in, IEA
- GATA1 (GATA binding protein 1): involved in, IEA

Further genes annotated to more specific terms (17):
- ABCA2 (ATP binding cassette subfamily A member 2)
- ACOT8 (acyl-CoA thioesterase 8)
- ADAM10 (ADAM metallopeptidase domain 10)
- CTNNB1 (catenin beta 1)
- GDPD5 (glycerophosphodiester phosphodiesterase domain containing 5)
- ITM2A (integral membrane protein 2A)
- ITM2B (integral membrane protein 2B)
- ITM2C (integral membrane protein 2C)
- MESD (mesoderm development LRP chaperone)
- MGAT4D (MGAT4 family member D)
- NECAB1 (N-terminal EF-hand calcium binding protein 1)
- NECAB3 (N-terminal EF-hand calcium binding protein 3)
- PXYLP1 (2-phosphoxylose phosphatase 1)
- RAMP1 (receptor activity modifying protein 1)
- RECK (reversion inducing cysteine rich protein with kazal motifs)
- SOAT1 (sterol O-acyltransferase 1)
- TCF7L2 (transcription factor 7 like 2)

Identifier: GO:0010559
Parent terms: is a regulation of macromolecule biosynthetic process; is a regulation of glycoprotein metabolic process
Regulates: regulates glycoprotein biosynthetic process
Child terms with annotated genes: positive regulation of glycoprotein biosynthetic process (7); negative regulation of glycoprotein biosynthetic process (8); regulation of amyloid precursor protein biosynthetic process (10); regulation of protein O-linked glycosylation (3)
